Organism: Mus musculus
Source: miEAA, miRBase Seed family mature

microRNAs (3):
mmu-miR-302b-5p mmu-miR-302c-5p mmu-miR-302d-5p

microRNA set: CUUUAAC
